# mmu-miR-448-5p

Organism: Mus musculus
Source: Enrichr library miRTarBase 2017
Set type: experimentally supported targets of a microRNA
Resource: http://mirtarbase.mbc.nctu.edu.tw/

Genes (9):
- Utp23 (UTP23 small subunit processome component)
- Nufip2 (nuclear FMR1 interacting protein 2)
- Colec12 (collectin sub-family member 12)
- Csnk1g1 (casein kinase 1, gamma 1)
- Intu (inturned planar cell polarity protein)
- Lamp2 (lysosomal-associated membrane protein 2)
- Tnrc6c (trinucleotide repeat containing 6c)
- Fign (fidgetin)
- Tbr1 (T-box brain transcription factor 1)
